Organism: Mus musculus
Source: Gene Ontology annotations
Aspect: biological process
Evidence codes: IBA biological aspect of ancestor; IDA direct assay; IEA electronic annotation; IGI genetic interaction; IMP mutant phenotype; ISO sequence orthology; ISS sequence or structural similarity

Genes annotated directly (18):
- Btc (betacellulin, epidermal growth factor family member): acts upstream of or within, ISS PMID:11004502 | involved in, IBA; ISO
- Cd28 (CD28 antigen): involved in, ISS; IEA; ISO
- Dmrt1 (doublesex and mab-3 related transcription factor 1): involved in, IMP PMID:20951351
- Epgn (epithelial mitogen): involved in, IBA; IEA; ISO
- Ereg (epiregulin): involved in, IDA PMID:7706296; IBA; ISO; IEA; 1 more
- Fgf8 (fibroblast growth factor 8): acts upstream of or within, IDA (positively regulates mitotic nuclear division) PMID:12783783
- Hoxa13 (homeobox A13): acts upstream of or within, IMP (positively regulates mitotic nuclear division) PMID:12783783
- Igf1r (insulin-like growth factor I receptor): acts upstream of or within, IMP (positively regulates mitotic nuclear division) PMID:23906066
- Igf2 (insulin-like growth factor 2): involved in, IBA; IEA; ISO
- Insr (insulin receptor): acts upstream of or within, IMP PMID:23906066 | involved in, IEA; ISO
- Nusap1 (nucleolar and spindle associated protein 1): acts upstream of or within, ISO PMID:12963707
- Pdgfb (platelet derived growth factor subunit B): involved in, ISS; ISO
- Pdgfrb (platelet derived growth factor receptor, beta polypeptide): involved in, IDA PMID:17942966
- Phip (pleckstrin homology domain interacting protein): involved in, IMP PMID:17636024
- Sh2b1 (SH2B adaptor protein 1): involved in, IDA PMID:10644978
- Smpd3 (sphingomyelin phosphodiesterase 3, neutral): acts upstream of or within, IGI with Sphk1 PMID:23651497
- Sphk1 (sphingosine kinase 1): acts upstream of or within, IGI with Smpd3 PMID:23651497
- Tgfa (transforming growth factor alpha): involved in, IBA

Genes annotated directly: involved in, ISO (6):
Tnf, Drd3, Pebp1, Met, Ins2, Ins1

Genes annotated directly: involved in, IEA; ISO (8):
Il1a Egf Edn3 Igf1 Edn1 Il1b Lrp5 Nup62

Further genes annotated to more specific terms (18):
- Anapc11 (anaphase promoting complex subunit 11)
- Anapc5 (anaphase-promoting complex subunit 5)
- Anapc7 (anaphase promoting complex subunit 7)
- Cdc16 (CDC16 cell division cycle 16)
- Cdc20 (cell division cycle 20)
- Cdc23 (CDC23 cell division cycle 23)
- Cenpe (centromere protein E)
- Cul3 (cullin 3)
- Mad1l1 (MAD1 mitotic arrest deficient 1-like 1)
- Mad2l1bp (MAD2L1 binding protein)
- Nsmce2 (NSE2/MMS21 homolog, SMC5-SMC6 complex SUMO ligase)
- Plk1 (polo like kinase 1)
- Prap1 (proline-rich acidic protein 1)
- Rb1 (RB transcriptional corepressor 1)
- Ska1 (spindle and kinetochore associated complex subunit 1)
- Ska3 (spindle and kinetochore associated complex subunit 3)
- Ube2c (ubiquitin-conjugating enzyme E2C)
- Usp44 (ubiquitin specific peptidase 44)

GO term: positive regulation of mitotic nuclear division
Any process that activates or increases the frequency, rate or extent of mitosis.
Identifier: GO:0045840
Synonyms: positive regulation of mitosis; up regulation of mitosis; up-regulation of mitosis; upregulation of mitosis
Parent terms: is a regulation of mitotic nuclear division; is a positive regulation of nuclear division; is a positive regulation of cell cycle process
Regulates: positively regulates mitotic nuclear division
Child terms with annotated genes: positive regulation of mitotic metaphase/anaphase transition (18)
